Organism: Mus musculus
Source: miEAA, miRWalk GO mature

microRNAs (1):
- mmu-miR-362-5p

microRNA set: GO0006189 de novo imp biosynthetic process
